# anoikis

Organism: Bos taurus
Source: Gene Ontology annotations
Aspect: biological process
Evidence codes: IEA electronic annotation

Apoptosis triggered by inadequate or inappropriate adherence to substrate e.g. after disruption of the interactions between normal epithelial cells and the extracellular matrix.

Genes annotated directly (3):
- SIK1 (salt inducible kinase 1): involved in, IEA
- STK11 (serine/threonine kinase 11): involved in, IEA
- TSC2 (TSC complex subunit 2): involved in, IEA

Identifier: GO:0043276
Synonyms: detachment induced cell death; suspension induced apoptosis
Parent terms: is a apoptotic process
